Rac GTPase binding (GO:0048365)
Caenorhabditis elegans, WormEnrichr library GO Molecular Function AutoRIF

Set type: genes linked to the term through PubMed papers that mention both

Genes (92):
abi-1, abl-1, apr-1, cacn-1, cdc-42, ced-1, ced-10, ced-12, ced-2, ced-3, ced-5, ced-6, ced-7, cha-1, chdp-1, dnc-2, dpy-19, dyn-1, egl-10, ehbp-1, exp-1, F09F7.5, F46C5.9, gex-2, gex-3,
gsa-1, gsk-3, him-4, ina-1, kgb-1, lbp-8, let-23, let-502, let-60, lig-4, lin-17, lit-1, max-2, mel-11, mig-10, mig-2, mig-39, mig-6, mlk-1, mom-5, mrck-1, nab-1, ndk-1, nrf-5, pak-1,
par-5, pdr-1, pept-1, plx-1, pop-1, pvf-1, rab-3, rab-5, rac-2, rho-1, rin-1, sax-3, sem-5, sli-1, slt-1, smp-1, snt-1, spv-1, srgp-1, syd-1, tbc-2, ttr-11, uig-1, unc-11, unc-115,
unc-129, unc-13, unc-31, unc-33, unc-34, unc-40, unc-44, unc-5, unc-6, unc-73, vab-1, vab-2, vab-8, wdr-46, wsp-1, wve-1, zen-4
